UBE2QL1 (Homo sapiens): relations recorded in curated interaction databases

UBE2QL1 interacts with FBXW7 (BioGRID) [PMID 24000165].